Organism: Mus musculus
Source: MSigDB 2026.2.Mm, GO biological process

Members (32):
Abi3, Aldh7a1, Ap2m1, Bcl2l1, Cdh1, Cltc, Csk, Dab2, Hectd1, Lrrc15, Lypd1, Lypla1, Lyplal1, Mest, Mrap, Mrap2, Ngdn, Numb, Picalm, Pid1, Pkdcc, Ppfia1, Ppp2r5a, Rhoq, Sfn,
Tgfb1, Tmbim1, Tmed2, Tmem59, Wnk1, Wnk3, Wnk4

Set: GOBP_NEGATIVE_REGULATION_OF_PROTEIN_LOCALIZATION_TO_PLASMA_MEMBRANE
negative regulation of protein localization to plasma membrane
Exact source: GO:1903077
